Alx3 (aristaless-like homeobox 3)
Mus musculus, DoRothEA, low-confidence levels D and E

Confidence scale: A (highest, curated) to E (lowest, predicted from motifs or co-expression)

Confidence E, positive mode of regulation (389):
2310057J18Rik, 4930579F01Rik, 4933402J07Rik, Abca9, Abcb4, Abcf3, Abi3bp, Abt1, Ackr4, Acp2, Acsl1, Adam10, Adam7, Adamts13, Adamts19, Adarb2, Add1, Adgrl2, Agmo, Agtr1a, Agtr1b, Akap9, Alkal2, Alms1, Ankar,
Ankle2, Anks6, Apip, Apol6, Aqp9, Arhgap18, Arhgap24, Arhgap25, Arl16, Asb12, Asb15, Ascc1, Asic1, Atg4a, Atg4a-ps, B3gnt4, BC005537, Bclaf1, Bicdl2, Bicral, Bltp1, Brinp3, Btbd3, Cacna1d, Calcrl,
Catip, Catsper2, Ccdc62, Ccr8, Cct8, Cd302, Cdc50b, Cdk2ap1, Cdkal1, Cdkn2c, Celf1, Cenpc1, Cep112, Cep170, Cep192, Ces1b, Ces1c, Ces1d, Ces1g, Ces1h, Cfap418, Champ1, Chrnb1, Clasp1, Clca1,
Cnot10, Cntn1, Cog6, Cplx4, Cpq, Cpsf4l, Creb5, Crispld1, Crnn, Cryl1, Csgalnact1, Csmd1, Csnk1a1, Ctnna3, Ctnnbl1, Cyp20a1, D130043K22Rik, Dand5, Dcbld2, Ddit4l, Dedd, Dennd1c, Dhrs7c, Dhx57, Dicer1,
Dkk2, Dlat, Dld, Dmtf1, Dmtf1l, Dnaaf11, Dnaaf9, Dnajb8, Dock2, Dpp4, Dpp6, Dthd1, Dtna, Dusp16, Ecpas, Elk4, Ell2, Enox2, Esr1, Esrrg, Etfa, Etv1, Eya2, Fam135a, Fancc,
Fkbp1b, Foxp2, Frmpd2, Galnt11, Gas7, Gdf9, Gfm1, Glb1l3, Gli2, Glrx5, Glyatl3, Gopc, Gpatch2, Gpatch2l, Gpr176, Grap2, Grip1, Gstcd, H1f5, H2bc14, Hagh, Hapln1, Hapln2, Hdac3, Hdac5,
Hectd1, Hgs, Hhla1, Hip1r, Hlcs, Hmmr, Ifna1, Ifna11, Ifna12, Ifna13, Ifna14, Ifna15, Ifna16, Ifna2, Ifna4, Ifna5, Ifna6, Ifna7, Ifna9, Ifnab, Igf2, Imp4, Impg2, Irx4, Itgad,
Jhy, Kank1, Kbtbd11, Kctd9, Kif18b, Kif20b, Kif26b, Klhl12, Krt2, Krt35, Krt71, Larp7, Ldah, Lin28b, Lpcat2, Lrrc58, Lrriq1, Lrrtm3, Luc7l2, Luzp2, Map2, Map2k5, Map3k8, Map4k4, Mbnl3,
Mc2r, Mcm9, Med8, Mid1, Mllt3, Mmp20, Moap1, Mpped2, Mrpl18, Msh2, Mtmr6, Mtor, Mybpc1, Myh1, Nap1l2, Nav1, Ncf1, Ndufa9, Nedd1, Nexn, Nfatc3, Nit1, Npy1r, Nrg1, Nrg3,
Ntng1, Nudcd2, Nxn, Oc90, Or11l3, Or2d36, Or2l5, Or4c10, Or52w1, Osbpl5, Ostc, Ovol1, Panx3, Pcdha11, Pcdha4, Pcdha5, Pcdhb19, Pcdhgc4, Pclo, Pdcd7, Pde4b, Pdzrn3, Pdzrn4, Pepd, Pgr,
Phf19, Phox2b, Pi4ka, Picalm, Pik3c2g, Pik3c3, Pitpnb, Pjvk, Plxdc2, Plxnc1, Ppp6r3, Prkn, Prnp, Prps1, Prps1l3, Prss1, Prss2, Prss3, Prtg, Ptbp2, Pym1, Qtgal, Rab3gap1, Rab3gap2, Rabgap1l,
Ralgapb, Ranbp9, Rapgef6, Rbfox2, Rbm46, Rhcg, Riox2, Rnf13, Rnf31, Ro60, Ror2, Scarb1, Sec31a, Selenos, Sell, Serpinb9, Serpinb9b, Serpinb9c, Serpinb9d, Serpinb9e, Serpinb9f, Serpinb9g, Serpinb9h, Serpinc1, Serpini2,
Sh2d4b, Sla, Slc12a8, Slc24a5, Slc25a26, Slc46a3, Slc5a12, Slco1a1, Slco1a4, Slco1a5, Slco1a6, Slco1b2, Smad1, Smpd2, Snx2, Sorbs2, Spata17, Spata6l, Spats2l, Spef2, Spn, Sptbn1, Sri, Stxbp3, Supt16,
Sybu, Sycp2l, Synrg, Syt10, Syt14, Sytl2, Szt2, Tacc1, Tacc2, Taok1, Tbc1d20, Tbc1d4, Tbc1d5, Tbr1, Tcerg1, Tcp1, Tdrd5, Tectb, Tfap2a, Tfip11, Tlk1, Tmem126a, Tmem40, Tmod2, Tnfsf18,
Tnk2, Tomm40, Trim42, Triml1, Trp53bp1, Trpm3, Try10, Try4, Try5, Ttc17, Ttc39b, Ttll6, Tuba1c, Txnl4b, Tyr, Uba6, Ucp1, Ufm1, Unc5d, Usp42, Usp53, Vars2, Vma22, Vps13d, Vps8,
Vrk3, Wdr37, Wt1, Yif1b, Ywhaq, Zc3h12c, Zfp1, Zfp384, Zfp473, Zfp638, Zfp655, Zfp706, Zfp827, Zic5
